Organism: Homo sapiens
Source: Probes & Drugs

Targets (205):
- MAP3K12: biochemical pActivity 7.66
- HIPK1: biochemical pActivity 6.69
- CSK: biochemical pActivity 6.92
- HCK: biochemical pActivity 7.5
- GOPC: cellular pActivity 8.23
- FYN: biochemical pActivity 7.06
- TTK: biochemical pActivity 6.37
- EPHA8: biochemical pActivity 8.74
- NLK: biochemical pActivity 6.77
- YES1: biochemical pActivity 7.32
- RIPK1: biochemical pActivity 6.07
- AURKC: biochemical pActivity 7.92
- LIMK2: biochemical pActivity 5.77
- DDR1 (discoidin domain receptor tyrosine kinase 1): biochemical pActivity 9.7
- EPHA1: biochemical pActivity 7.02
- EPHA6: biochemical pActivity 8.96
- CDK11B: biochemical pActivity 6.19
- MAPK9: biochemical pActivity 6.17
- AURKA: biochemical pActivity 5.85
- CDK8 (cyclin dependent kinase 8): biochemical pActivity 6.89
- FPR1: cellular pActivity 5.32
- BTK (Bruton tyrosine kinase): biochemical pActivity 6.74
- DSTYK: biochemical pActivity 6.29
- LYN (LYN proto-oncogene, Src family tyrosine kinase): biochemical pActivity 7.49
- MKNK2: biochemical pActivity 8.43
- MAP4K2: biochemical pActivity 5.7
- TBK1: biochemical pActivity 6.1
- CIT: biochemical pActivity 5.5
- JAK2: biochemical pActivity 5.82
- CSNK1E: biochemical pActivity 5.34
- MAP4K3 (mitogen-activated protein kinase kinase kinase kinase 3): biochemical pActivity 6.96
- APLNR: cellular pActivity 5.35
- MINK1: biochemical pActivity 5.58
- MUSK: biochemical pActivity 7.89
- MAP2K1: biochemical pActivity 6.66
- CDPK1: biochemical pActivity 6.64
- LTK: biochemical pActivity 6.96
- RPS6KA2: biochemical pActivity 5.29
- ULK3: biochemical pActivity 6.35
- PLK4: biochemical pActivity 7.72
- MYLK3: biochemical pActivity 5.52
- HUNK: biochemical pActivity 5.27
- CDC42BPG: biochemical pActivity 6.75
- EIF2AK1: biochemical pActivity 6.01
- IKBKE: biochemical pActivity 5.85
- RIPK4: biochemical pActivity 6.05
- TEC: biochemical pActivity 6.51
- RPS6KB1: biochemical pActivity 5.92
- FLT1: inhibitor; biochemical pActivity 9.1
- CDK16: biochemical pActivity 6.05
- MAP3K11: biochemical pActivity 6.47
- CDKL5: biochemical pActivity 5.57
- EPHA5: biochemical pActivity 7.42
- HIPK4: biochemical pActivity 8.14
- ROCK2 (Rho associated coiled-coil containing protein kinase 2): biochemical pActivity 5.75
- MYLK2: biochemical pActivity 5.64
- ERBB2: biochemical pActivity 6.24
- RIPK3: biochemical pActivity 6.79
- PRKAA1: biochemical pActivity 6.14
- ABL2: biochemical pActivity 7.42
- KDR: inhibitor, modulator; biochemical pActivity 8.64; cellular pActivity 6.05
- STK10: biochemical pActivity 9.28
- EPHA7: biochemical pActivity 8.45
- CDK19: biochemical pActivity 7.06
- CHEK2: biochemical pActivity 7.24
- HIPK3: biochemical pActivity 7.18
- CDK15: biochemical pActivity 7.5
- STK4: biochemical pActivity 5.96
- FGR: biochemical pActivity 7.4
- CAMKK2: biochemical pActivity 5.36
- MAP2K2: biochemical pActivity 6.92
- RIPK2: biochemical pActivity 7.48
- MAP4K5: biochemical pActivity 7.35
- CSF1R (colony stimulating factor 1 receptor): biochemical pActivity 8.74
- CDKL2: biochemical pActivity 6.62
- MAP3K2: biochemical pActivity 5.72
- CDC42BPA: biochemical pActivity 6.18
- TNIK: biochemical pActivity 6.05
- SIK2: biochemical pActivity 6.19
- CLK1: biochemical pActivity 6.26
- STK33: biochemical pActivity 7.01
- SLK: biochemical pActivity 8.52
- ABL1: biochemical pActivity 7.32
- FES (FES proto-oncogene, tyrosine kinase): biochemical pActivity 6.96
- TNK1: biochemical pActivity 6.63
- CAMK1D (calcium/calmodulin dependent protein kinase ID): biochemical pActivity 5.28
- MAP3K13 (mitogen-activated protein kinase kinase kinase 13): biochemical pActivity 7.8
- VHL: cellular pActivity 6.68
- MAP3K20: biochemical pActivity 7.32
- MAP3K7 (mitogen-activated protein kinase kinase kinase 7): biochemical pActivity 6.27
- FER: biochemical pActivity 6.94
- FGFR2: biochemical pActivity 6.1
- IGF1R: biochemical pActivity 6.37
- CDC42BPB: biochemical pActivity 6.48
- FLT3: inhibitor; biochemical pActivity 8.44; drug target
- SRMS: biochemical pActivity 7.75
- ITK: biochemical pActivity 7.16
- CDK13: biochemical pActivity 6.68
- MST1R: biochemical pActivity 8.46
- TAOK1: biochemical pActivity 5.43
- MAP3K19 (mitogen-activated protein kinase kinase kinase 19): biochemical pActivity 8.26
- ANKK1: biochemical pActivity 5.82
- MAP3K10: biochemical pActivity 6.28
- FRK: biochemical pActivity 7.98
- CD74: cellular pActivity 8.34
- EPHA4: biochemical pActivity 7.38
- PAK3: biochemical pActivity 5.39
- STK25: biochemical pActivity 5.24
- RET: biochemical pActivity 8.8
- TNNI3K (TNNI3 interacting kinase): biochemical pActivity 6.89
- CDK14 (cyclin dependent kinase 14): biochemical pActivity 7.51
- MAPK12: biochemical pActivity 6.41
- TXK: biochemical pActivity 6.28
- MAP2K5: biochemical pActivity 7.7
- MAPK10: biochemical pActivity 5.41
- MAP3K3: biochemical pActivity 5.32
- MAP4K1: biochemical pActivity 7.36
- SMO: biochemical pActivity 7.17; cellular pActivity 7.22
- STK35 (serine/threonine kinase 35): biochemical pActivity 6.64
- AURKB: biochemical pActivity 6.96
- TYK2: biochemical pActivity 5.3
- RAF1: biochemical pActivity 5.36
- LCK: biochemical pActivity 7.8
- DDR2: biochemical pActivity 7.59
- AXL: biochemical pActivity 7.96
- MAPK15: biochemical pActivity 7.14
- MAPK8: biochemical pActivity 5.24
- INSR: biochemical pActivity 6.68
- TAOK2: biochemical pActivity 5.16
- PIP4K2C: biochemical pActivity 7.26
- MELK (maternal embryonic leucine zipper kinase): biochemical pActivity 6.52
- GPR183: cellular pActivity 5.43
- CRBN: cellular pActivity 7.57
- NTRK2: biochemical pActivity 8.39
- MAPK11: biochemical pActivity 6.12
- PRKD3: biochemical pActivity 5.12
- FLT4: inhibitor; biochemical pActivity 8.55
- BCR: biochemical pActivity 6.97
- PDGFRB: biochemical pActivity 8.02
- DAPK3: biochemical pActivity 5.51
- SYK: biochemical pActivity 6.55
- BRAF (B-Raf proto-oncogene, serine/threonine kinase): biochemical pActivity 5.55
- CDK9: biochemical pActivity 5.8
- ERBB3: biochemical pActivity 5.82
- TEK: biochemical pActivity 8.74
- CDKL3: biochemical pActivity 5.23
- TNK2: biochemical pActivity 6.7
- DYRK2: biochemical pActivity 5.7
- TESK1: biochemical pActivity 6.58
- MAPK13: biochemical pActivity 7.27
- CSNK2A2: biochemical pActivity 5.55
- PTK2: biochemical pActivity 6.75
- EPHB2: biochemical pActivity 6.86
- PRKAA2: biochemical pActivity 5.92
- ALK: biochemical pActivity 6.33
- EPHB3: biochemical pActivity 6.13
- CDK17 (cyclin dependent kinase 17): biochemical pActivity 6.77
- SLC34A2: cellular pActivity 7.0
- CLK4: biochemical pActivity 6.07
- MYO3B: biochemical pActivity 6.16
- MAP4K4: biochemical pActivity 6.72
- IRAK3: biochemical pActivity 6.43
- SIK1: biochemical pActivity 6.8
- MET: inhibitor, modulator; biochemical pActivity 9.3; cellular pActivity 6.11
- ROS1: biochemical pActivity 7.8; cellular pActivity 8.0
- ERBB4 (erb-b2 receptor tyrosine kinase 4): biochemical pActivity 6.21
- SRC: biochemical pActivity 7.62
- NTRK1: biochemical pActivity 8.32
- MERTK: biochemical pActivity 9.57
- NTRK3: biochemical pActivity 8.47
- EPHB6: biochemical pActivity 7.56
- KIT: biochemical pActivity 8.17
- ADRA2A: cellular pActivity 5.39
- MAPK14: biochemical pActivity 6.5
- PTK2B: biochemical pActivity 7.02
- MKNK1: biochemical pActivity 7.14
- CDK18: biochemical pActivity 6.6
- NEK9: biochemical pActivity 6.33
- TYRO3: biochemical pActivity 8.7
- BLK: biochemical pActivity 8.27
- CAMKK1: biochemical pActivity 6.26
- GPR35: cellular pActivity 5.46
- CHUK: biochemical pActivity 5.23
- FGFR3: biochemical pActivity 5.92
- INSRR: biochemical pActivity 7.28
- EPHA3: biochemical pActivity 9.0
- CDK7: biochemical pActivity 8.43
- FGFR1: biochemical pActivity 6.16
- LIMK1: biochemical pActivity 6.17
- MAP3K4: biochemical pActivity 5.72
- MAP3K9: biochemical pActivity 6.0
- HIPK2: biochemical pActivity 6.83
- CAMK1: biochemical pActivity 5.23
- EPHB4: biochemical pActivity 7.0
- PDGFRA: biochemical pActivity 8.34
- PTK6: biochemical pActivity 7.36
- EPHA2: biochemical pActivity 7.82
- TIE1: biochemical pActivity 9.1
- EGFR: biochemical pActivity 6.33
- CDK11A (cyclin dependent kinase 11A): biochemical pActivity 6.32
- BMX: biochemical pActivity 6.7
- MYO3A: biochemical pActivity 5.55
- MAK (male germ cell associated kinase): biochemical pActivity 5.75
- STK36: biochemical pActivity 6.75
- EPHB1: biochemical pActivity 7.92

Compound: FORETINIB
